negative regulation of mitotic cell cycle, embryonic
Mus musculus, Gene Ontology annotations

Any process that stops, prevents or reduces the rate or extent of progression through the embryonic mitotic cell cycle.

Identifier: GO:0045976
Synonyms: down regulation of progression through embryonic mitotic cell cycle; down-regulation of progression through embryonic mitotic cell cycle; downregulation of progression through embryonic mitotic cell cycle; negative regulation of embryonic mitotic cell cycle; negative regulation of embryonic mitotic cell cycle progression; negative regulation of progression through embryonic mitotic cell cycle
Parent terms: is a regulation of mitotic cell cycle, embryonic; is a negative regulation of mitotic cell cycle
Regulates: negatively regulates mitotic cell cycle, embryonic
Aspect: biological process
Evidence codes: IMP mutant phenotype

Genes annotated directly (2):
- Ctnnb1 (catenin beta 1): involved in, IMP PMID:21325504
- Fzd3 (frizzled class receptor 3): involved in, IMP PMID:21325504
